Therapeutic Target Database, successful target

Drugs by highest clinical status
Approved: Guanfacine extended release (agonist)
Phase 1: BIO-017
Investigative: O-arachidonoyl ethanolamine (agonist); CID1172084 (agonist); CID16020046 (antagonist); 2-arachidonyl glyceryl ether (agonist); CP55,244 (agonist); 2-arachidonoylglycerolphosphoinositol (agonist); CID2440433 (agonist); CID1792197 (agonist); GSK575594A (agonist); T1117 (agonist); CP55,667 (antagonist); GSK494581A (agonist); O-1602 (agonist); abnormal cannabidiol (agonist); [3H]CP55940 (agonist); lysophosphatidylinositol (agonist); N-oleoylethanolamide (agonist)

Function: Receptor for L-alpha-lysophosphatidylinositol (LPI). LPI induces Ca(2+) release from intracellular stores via the heterotrimeric G protein GNA13 and RHOA. Putative cannabinoid receptor. May play a role in bone physiology by regulating osteoclast number and function. May be involved in hyperalgesia associated with inflammatory and neuropathic pain.
Class: GPCR rhodopsin
Synonyms: LPIR1
Gene: GPR55
Target: G-protein coupled receptor 55 (GPR55)
